Organism: Caenorhabditis elegans
Source: WormEnrichr library GO Biological Process 2018
Set type: genes annotated to a Gene Ontology biological process

Genes (10):
- rde-1 (Piwi domain-containing protein)
- rrf-2 (RNA-directed RNA polymerase)
- Y75B8A.31 (FAM172 family protein homolog Y75B8A.31)
- ego-1 (RNA-directed RNA polymerase)
- znfx-1 (NFX1-type zinc finger-containing protein 1 homolog)
- nrde-2 (Nuclear exosome regulator NRDE2)
- rrf-1 (RNA-directed RNA polymerase)
- ppw-1 (Piwi domain-containing protein)
- wago-4 (Argonaute protein wago-4)
- rrf-3 (RNA-directed RNA polymerase)

Gene set: chromatin silencing by small RNA (GO:0031048)
